Organism: Homo sapiens
Source: Enrichr library Rummagene transcription factors
Set type: gene sets mined from supplementary tables of open-access papers
Resource: https://rummagene.com/

Genes (27):
- APC (APC regulator of Wnt signaling pathway)
- BIRC5 (baculoviral IAP repeat containing 5)
- BSG (basigin (Ok blood group))
- CAV1 (caveolin 1)
- CD274 (CD274 molecule)
- CD80 (CD80 molecule)
- CD86 (CD86 molecule)
- CDKN3 (cyclin dependent kinase inhibitor 3)
- CFLAR (CASP8 and FADD like apoptosis regulator)
- EZH2 (enhancer of zeste 2 polycomb repressive complex 2 subunit)
- GSK3B (glycogen synthase kinase 3 beta)
- HSPA1A (heat shock protein family A (Hsp70) member 1A)
- HSPA4 (heat shock protein family A (Hsp70) member 4)
- IL2RB (interleukin 2 receptor subunit beta)
- MAPK3 (mitogen-activated protein kinase 3)
- MAPK8 (mitogen-activated protein kinase 8)
- MCL1 (MCL1 apoptosis regulator, BCL2 family member)
- NFKB1 (nuclear factor kappa B subunit 1)
- NR3C1 (nuclear receptor subfamily 3 group C member 1)
- SOCS1 (suppressor of cytokine signaling 1)
- SOD2 (superoxide dismutase 2)
- TH (tyrosine hydroxylase)
- TNFRSF10A (TNF receptor superfamily member 10a)
- TNFRSF10B (TNF receptor superfamily member 10b)
- TNFRSF10C (TNF receptor superfamily member 10c)
- TNFRSF10D (TNF receptor superfamily member 10d)
- TNFSF10 (TNF superfamily member 10)

Gene set: PMC10351172-12951 2023 1980 MOESM1 ESM.docx-2-SP1 SP1
Study: PMC10351172
